Organism: Escherichia coli K-12
Source: Gene Ontology annotations
Aspect: cellular component
Evidence codes: NAS non-traceable author statement

Genes annotated directly (5):
- priA (primosomal protein N'): part of, NAS PMID:29202195
- priC (primosomal replication protein N''): part of, NAS PMID:29202195
- dnaC (DNA replication protein DnaC): part of, NAS PMID:29202195
- dnaB (replicative DNA helicase): part of, NAS PMID:29202195
- dnaT (primosomal protein DnaT): part of, NAS PMID:29202195

GO term: DnaB-DnaC-DnaT-PriA-PriC complex
A protein-DNA complex consisting of the helicase loading complex DnaB-DnaC, replication restart proteins DnaT, PriA and PriC, and associated DNA. Involved in the restart of DNA replication after a stalled replication fork has been repaired.
Identifier: GO:1990159
Synonyms: DnaB-DnaC-DnaT-PriA-PriC preprimosome
Parent terms: is a pre-primosome complex
